# autophagosome-lysosome fusion

Organism: Xenopus laevis
Source: Gene Ontology annotations
Aspect: biological process
Evidence codes: IEA electronic annotation

The process in which autophagosomes, double-membraned vesicles containing cytoplasmic material, fuse with a vacuole (yeast) or lysosome (e.g. mammals and insects). In the case of yeast, inner membrane-bounded structures (autophagic bodies) appear in the vacuole. Fusion provides an acidic environment and digestive function to the interior of the autophagosome.

Genes annotated directly (1):
- atp13a2.L (ATPase cation transporting 13A2 L homeolog): acts upstream of or within, IEA

Identifier: GO:0061909
Synonyms: autophagosome-vacuole fusion
Parent terms: is a vesicle fusion; part of macroautophagy
